# FOXD4L1 (forkhead box D4 like 1)

Organism: Homo sapiens
Source: ChEA3 tissue library, innate immunity
Content: genes co-expressed with the factor in samples of this tissue

Co-expressed genes (300):
FOXD4, LAMP3, LYPD3, BIRC3, ETV3, IER5, CCL22, CD83, MST1R, RHOF, IL17REL, SCN11A, GPR157, GUCA2B, ZBED10P, H6PD, GADD45A, WHAMM, PPP1R14A, ZDHHC18, CRLF2, LORICRIN, RFTN1, NUB1, C3orf18,
ANKRD33B, TTYH2, POGLUT1, MAP3K14, IZUMO4, TOMM34, LY75, RHOV, LINC03040, DEPP1, ANO9, FOXD4L3, ANXA6, TGFA, SLCO5A1, SAMSN1, KCNN1, MYO1G, NR4A3, CASZ1, LAD1, CYTIP, PHLDB3, CCL17, GLS,
TBC1D22B, MMP25, L3MBTL4, MAP3K13, FSCN1, SLC6A13, TXN, FNBP1, EHF, HSH2D, IL4I1, P2RX3, BCL2L11, C17orf58, TBC1D13, KLF5, CBR3, AUH, GPC5, RAB8B, IL12B, ARHGEF17, CYP4Z1, TRAFD1, ARAP2,
LRRC61, CFLAR, CYTH1, ZER1, NDE1, BTG1, HPRT1, ZNF620, GP1BA, BMAL2, DUSP4, YPEL5, HYAL3, TBC1D10A, NCCRP1, EDARADD, MYLIP, ID2, CHST7, NFIL3, LATS2, MIA-RAB4B, GOLGA8K, EDEM1, SPINT2,
NET1, KDM2B, S100A14, SINHCAF, SIAH2, OR5AU1, RRAGC, DAPP1, CASP7, ALOX15B, TMCC2, PRRG4, CSF2RA, CDKN1A, TMEM139, AC234582.2, MAFG, TVP23A, MAPK11, ITIH3, ACOT9, TRADD, TIAM2, ENDOU, C2orf66,
CREBRF, EHHADH, CLIC2, LRRFIP2, STK4, WDR86, KCNE5, PPP4R1L, RELB, SLC25A25, SEMA7A, SPRED2, TRAF1, ZNF211, BTN1A1, LRSAM1, ENO3, CD86, EOLA2, GUCA1A, RP3-339A18.3, STAT5A, ADAM19, SMCO2, BATF3,
TIAM1, ENO1P1, CCR7, SOCS2, ALG2, AOC1, PANX2, OSER1, IGSF8, BCL2L1, SNAPC1, TMEM81, KIF2A, NRG2, HMGN3, TNFRSF10D, MBL2, PRPF38AP2, TMEM41A, DCAF6, AGFG2, SNX11, HPX, UBE2F, CYRIA,
PVR, AKT1S1, SINHCAFP1, TBC1D4, NAA25, ULK4P3, KB-1125A3.13, NIBAN1, FNDC7, HOMEZ, CGN, CD274, CNOT10, ZBTB46, LMBR1L, THAP1, CISH, ARHGAP22, OTUD5, AURKC, CCDC17, CDK2, GET4, WASHC2A, RAB21,
SYNGR2, RAMP1, MAP3K6, PPFIBP2, NONOP2, PRRT3, TRIP10, ZBTB38, ZFYVE1, PPP1R16B, RP11-152F13.10, UBE2Z, HAO2, DNAJA1, MRPS31P2, MYH2, ANKRD37, SMNDC1, STAT5B, MRPS15P1, LSR, CHRFAM7A, AK8, NFKB1, WASHC2C,
TMPRSS13, CYP21A2, CTD-2666L21.1, ARHGAP10, TRIM75, CCR12P, PITPNM1, TUFT1, DPP9, ITPRIPL2, GOLGA6A, HLX, ANTXR2, CST2, ABTB2, BIRC2, RYBP, RPSAP44, PPTC7, LSMEM1, SPINDOC, KIAA1671, EPOP, GPBP1, APBA3,
SNX16, GAGE10, MAGEB17, ANKRD31, STK26, NUTM2F, USP35, AEN, RNF31, MTHFD2, DENND1B, SSXP10, DNAJB6, RRN3, LDAF1, SNIP1, NEURL3, CCM2, GJC2, SRGN, AMBRA1, KANK3, RP11-2C24.5, ABCA5, CRIP1,
DUSP5, WNT11, PALLD, TMEM123, RPS15AP36, YTHDF3, TFG, GPN2, N4BP2L1, RNF114, VTN, IL1R1, TJAP1, ADAM8, SEMG2, GPAT4, NFKB2, REL, PTP4A2P1, PNRC1, DNAI2, RP11-35N6.6, POU1F1, EBI3, TRIM64EP
